# nephrotic syndrome type 21

Organism: Caenorhabditis elegans
Source: Alliance of Genome Resources disease annotations
Evidence codes: IEA electronic annotation

A familial nephrotic syndrome characterized by onset of rapidly, progressive kidney dysfunction in the first year of life, proteinuria, and diffuse mesangial sclerosis that has material basis in homozygous or compound heterozygous mutation in the AVIL gene on chromosome 12q14.1.

Associated genes (1):
- gsnl-1 (Gelsolin-like protein 1): implicated via orthology, IEA based on AVIL (Hsa)

Identifier: DOID:0112267
Synonyms: AVIL-RELATED CONDITION; NPHS21
Parent terms: is a autosomal recessive disease; is a familial nephrotic syndrome
